Organism: Danio rerio
Source: Gene Ontology annotations
Aspect: molecular function
Evidence codes: IEA electronic annotation

Genes annotated directly (1):
- dus3l: enables, IEA

GO term: tRNA-dihydrouridine47 synthase activity
Catalysis of the reaction: a 5,6-dihydrouracil47 in tRNA + NAD(P) = H+ + a uracil47 in tRNA + NAD(P)H.
Identifier: GO:0102265
Parent terms: is a tRNA dihydrouridine synthase activity
